# TG(18:1(9Z)/20:5(5Z,8Z,11Z,14Z,17Z)/20:4(5Z,8Z,11Z,14Z))

Organism: Homo sapiens
Source: Harmonizome dataset HMDB Metabolites of Enzymes
Set type: metabolite
Association: protein-metabolite associations by manual literature curation
Measurement: association by literature curation

Genes (34):
- APOA1 (apolipoprotein A1)
- APOA4 (apolipoprotein A4)
- APOA5 (apolipoprotein A5)
- APOB (apolipoprotein B)
- APOC3 (apolipoprotein C3)
- APOE (apolipoprotein E)
- CD36 (CD36 molecule (CD36 blood group))
- CEL (carboxyl ester lipase)
- CES1 (carboxylesterase 1)
- CETP (cholesteryl ester transfer protein)
- CPT1A (carnitine palmitoyltransferase 1A)
- CPT1B (carnitine palmitoyltransferase 1B)
- CPT2 (carnitine palmitoyltransferase 2)
- DGAT1 (diacylglycerol O-acyltransferase 1)
- DGAT2 (diacylglycerol O-acyltransferase 2)
- LIPA (lipase A, lysosomal acid type)
- LIPC (lipase C, hepatic type)
- LIPE (lipase E, hormone sensitive type)
- LIPF (lipase F, gastric type)
- LIPG (lipase G, endothelial type)
- LPL (lipoprotein lipase)
- MGLL (monoglyceride lipase)
- MOGAT1 (monoacylglycerol O-acyltransferase 1)
- MOGAT2 (monoacylglycerol O-acyltransferase 2)
- MOGAT3 (monoacylglycerol O-acyltransferase 3)
- MTTP (microsomal triglyceride transfer protein)
- P4HB (prolyl 4-hydroxylase subunit beta)
- PLB1 (phospholipase B1)
- PNLIP (pancreatic lipase)
- PNLIPRP1 (pancreatic lipase related protein 1)
- PNLIPRP2 (pancreatic lipase related protein 2 (gene/pseudogene))
- PNPLA3 (patatin like domain 3, 1-acylglycerol-3-phosphate O-acyltransferase)
- PNPLA4 (patatin like domain 4, phospholipase and triacylglycerol lipase)
- SLC27A1 (solute carrier family 27 member 1)

Link: http://www.hmdb.ca/metabolites/HMDB50230
